Organism: Homo sapiens
Source: Harmonizome dataset GeneRIF Biological Term Annotations
Set type: biological term
Association: gene-biological term associations from literature-supported statements describing functions of genes
Measurement: association by literature curation

Genes (40):
AHR, HIF1A, STAT3, CREB1, TFCP2L1, CYP19A1, TGFB3, CEBPB, SLC13A4, NR5A1, FBXW8, NR6A1, PGRMC1, PRSS8, IL17A, CYP11A1, LEP, SLPI, DIO2, IGFBP7, RORA, MMP9, CCN1, HLA-G, MTOR,
TFPI2, UBP1, IL17RA, HLA-E, CEBPA, CCN3, GNRH2, CYP1A1, CGB5, ETS2, MAPK3, HTR2A, IL11, ERVW-1, MAPK1

Gene list: jeg3
